regulation of protein lipidation
Homo sapiens, Harmonizome dataset GO Biological Process Annotations 2023

Any process that modulates the frequency, rate or extent of protein lipidation. (Gene Ontology, GO_1903059)

Link: http://amigo.geneontology.org/amigo/term/GO_1903059
Set type: biological process
Association: gene-biological process associations from curated gene annotations
Measurement: association by literature curation

Genes (10):
- ATG101 (autophagy related 101)
- ATG13 (autophagy related 13)
- GBA1 (glucosylceramidase beta 1)
- RAB3GAP1 (RAB3 GTPase activating protein catalytic subunit 1)
- RAB3GAP2 (RAB3 GTPase activating non-catalytic protein subunit 2)
- RABL3 (RAB, member of RAS oncogene family like 3)
- RB1CC1 (RB1 inducible coiled-coil 1)
- SVIP (small VCP interacting protein)
- TSPO (translocator protein)
- ULK1 (unc-51 like autophagy activating kinase 1)
